Organism: Homo sapiens
Source: Gene Ontology annotations
Aspect: molecular function
Evidence codes: EXP inferred from experiment; IDA direct assay; IEA electronic annotation; ISS sequence or structural similarity; TAS traceable author statement

Genes annotated directly (6):
- ATAT1 (alpha tubulin acetyltransferase 1): enables, EXP PMID:23071318; IDA PMID:24906155
- NAT8B (N-acetyltransferase 8B (putative, gene/pseudogene)): enables, TAS; IEA
- ESCO2 (establishment of sister chromatid cohesion N-acetyltransferase 2): enables, IEA
- NAT8 (N-acetyltransferase 8 (putative)): enables, TAS; IEA
- EP300 (EP300 lysine acetyltransferase): enables, IDA PMID:20019387
- KAT2B (lysine acetyltransferase 2B): enables, IDA PMID:19303849; IDA (has input PARP1) PMID:19470756; IDA PMID:23932781; ISS; 1 more

GO term: L-lysine N6-acetyltransferase activity, acting on acetyl phosphate as donor
Catalysis of the reaction: acetyl phosphate + L-lysine = phosphate + N6-acetyl-L-lysine.
Identifier: GO:0004468
Synonyms: lysine acetyltransferase activity; lysine N-acetyltransferase activity, acting on acetyl phosphate as donor
Parent terms: is a L-amino-acid N-acetyltransferase activity
